# ZNF274 (zinc finger protein 274)

Organism: Homo sapiens
Source: ChEA3 tissue library, upper GI
Content: genes co-expressed with the factor in samples of this tissue

Co-expressed genes (300):
KNOP1P4, ZPR1P1, RP11-241F15.7, RP11-1281K21.1, AC073069.2, PABPC1P7, DNAJC19P1, PABPC1P8, RP11-820I16.2, CHORDC2P, PAPOLB, KLRC1, TBX21, HMGB1P21, RP11-261B23.2, MARK2P4, RP11-75L1.2, CMTM2, SEC14L1P1, ZNF513, TRAPPC9, FMO6P, PTMAP1, RPL21P132, CYP4F22,
BLVRA, PCBP4, LEMD2, RPL21P43, RP11-458F8.3, QTRT2, RP11-124L9.6, TIMM8BP2, INPP5J, RPL37P15, RPL9P18, UBE2D3P1, RP11-1415C14.4, RP11-436J20.1, RPSAP29, ZNF239, DOCK10, ARHGEF7, RP13-395E19.4, DOT1L, DEPDC7, SULT4A1, MTND5P28, RPL34P23, CLP1,
GABRR3, RP11-49P4.7, RPS4XP8, ZNF260, GUSBP9, ISM2, PIM3, HDAC4, KRT1, TMEM33, OLIG3, NDUFB4P3, RPS6KA1, RP11-51C14.1, RP11-1079K10.1, RP3-401D24.1, ZNF76, RP11-107F6.4, SLC39A12, ZNF664, ZMIZ1, RP11-9J18.1, HES5, RP13-15M17.1, GAPDHP70,
CACYBPP2, PAFAH1B1, ONECUT2, AL121578.7, FMN1, RP11-941H19.2, SLC9A7, TNFRSF10C, CTD-2161E19.1, ZPLD1, CCDC61, PAX8, TMEM178A, IPO13, GPRIN2, PPP1R1B, MYOM2, TM6SF2, VPS4B, LACTB, COL11A2, PFKFB2, THRAP3P1, AC087163.2, PDPK1,
HNRNPA3P3, MAN2A1, DHRS13, PTMAP8, BICDL1, PRR14L, RP13-33H18.1, ZNF841, RP11-329N22.2, RP11-409K15.1, ANTKMT, RP11-361M10.3, TNFRSF10A, TUBBP8, RAB5CP1, TRIM4, PABPC1L, PKP2, RPS11P7, SH3GL1P3, HNRNPCP2, CKLF-CMTM1, MARK2, NFKBIL1, TRDMT1,
PLEKHH3, PDPN, RP11-373E16.1, PLXNB3, RP11-40C6.2, ZFYVE9P1, CALHM5, PLEKHM1, GDPD5, RASAL3, RP5-1099D15.1, DENND11, SIKE1, KCTD4, CEP250, IQCJ, SEPTIN9, RP11-439L8.2, ZCCHC2, CERS1, GABBR1, LEMD1, PLEKHG6, MEMO1P1, CTTNBP2,
TMEM132D, OAS2, NF2, LEFTY1, RPLP1P11, CYP4F3, CALCB, RP11-115M14.1, OR2T32P, JARID2, ABCA11P, NAA15, OR2T33, TUBB8P6, FTH1P10, MEP1B, EXTL3, GPBP1L1, KLHL21, RP11-12N13.1, DHX15, PDE4B, MICAL3, ATP13A2, CRTC1,
BRPF3, RP13-198D9.4, RP11-864N7.2, P2RX3, SEPTIN7P8, HEATR5A, TMC3, SDHAP3, RP11-428J1.2, OPTN, FBXO27, IGLON5, UNC5B, TFCP2L1, ECPAS, MTND5P26, C6orf132, FOXS1, AOPEP, WBP11P1, CD40, PPP2R5A, SCAP, PFKFB3, CYP2E1,
PPIP5K1, ING5, AC016727.3, PARD6G, CPNE5, BRAFP1, SCRIB, RETREG2, N4BP1, RP11-977G19.10, NDUFV1, CDK5RAP3, AC091633.2, PPEF1, ABL1, PPP4R3B, BSN, KATNIP, SH3GL1, PCID2, TAB3, SOWAHB, NDUFAF1, PSMC1P1, PGBD5,
CUZD1, GSTM4, KCNC3, RPL9P25, C19orf81, CES2, NOP9, BDH1, SRARP, CNTNAP3, BUB3, UNC119B, VPS33A, SACK1F, SRSF10P1, SPMIP11, EIF2AK2, ZBTB7B, EWSR1, PTPN5, FZD8, FBXO7, SPTLC1, PPP1R13L, HMGA1,
TOP3BP1, KATNB1, RPL37P23, SLC16A7, ZBTB40, FAM20C, CHRNB3, ALDH8A1, LMBR1L, TRPM4, HNRNPCP3, MPRIP, CYLD, C6orf62, MOB1A, MYH15, USP54, MEGF6, CEP295NL, PSD4, CDC40, ZC3H4, CUL9, SKP2, SETD1B,
GPHRA, BMS1P12, GPR157, DNAJC5, TMCC1, FIG4, LAT2, GSR, MAP3K9, EML3, PCDHAC1, CRLF2, AMMECR1L, RB1, RP11-429P3.2, SLC4A2, ADAM5, MTND4P16, MDGA1, APOBR, NOS1AP, RPL23AP52, PDXK, LRFN3, HECTD4
